Organism: Danio rerio
Source: Alliance of Genome Resources disease annotations
Evidence codes: IEA electronic annotation

Associated genes (7):
- tubb2 (tubulin, beta 2A class IIa): implicated via orthology, IEA based on TUB2 (Sce)
- tubb2b (tubulin, beta 2b): implicated via orthology, IEA based on TUB2 (Sce)
- tubb4ba (tubulin, beta 4B class IVba): implicated via orthology, IEA based on TUB2 (Sce)
- tubb4bb (tubulin, beta 4B class IVbb): implicated via orthology, IEA based on TUB2 (Sce)
- tubb4bl (tubulin, beta 4B class IVb-like): implicated via orthology, IEA based on TUB2 (Sce)
- tubb5 (tubulin, beta 5): implicated via orthology, IEA based on TUB2 (Sce)
- zgc:65894 (zgc:65894): implicated via orthology, IEA based on TUB2 (Sce)

Further genes annotated to more specific terms (4):
ppiaa ppiab ppifa tubb6

Disease: facial paralysis
Severe or complete loss of facial muscle motor function. This condition may result from central or peripheral lesions. Damage to CNS motor pathways from the cerebral cortex to the facial nuclei in the pons leads to facial weakness that generally spares the forehead muscles. FACIAL NERVE DISEASES generally results in generalized hemifacial weakness. NEUROMUSCULAR JUNCTION DISEASES and MUSCULAR DISEASES may also cause facial paralysis or paresis.
Identifier: DOID:13934
Synonyms: central facial paralyses; Central Facial Paralysis; facial palsies; Facial Palsy; Facial Paralyses, Peripheral; Facial Paresis
Parent terms: is a facial nerve disease; is a Paralysis
Child terms with annotated genes: congenital facial palsy with ptosis and velopharyngeal dysfunction (1); Bell's palsy (3)
